Organism: Homo sapiens
Source: miEAA, GO Annotations mature

microRNAs (1):
hsa-miR-199a-5p

microRNA set: positive regulation of cytosolic calcium ion concentration (GO:0007204)
